PMC5836443-12864 2018 4568 MOESM4 ESM.xlsx-Intrinsic Prothrombin 10 AR-DE-Symbol AR
Homo sapiens, Enrichr library Rummagene transcription factors

Study: PMC5836443
Set type: gene sets mined from supplementary tables of open-access papers
Resource: https://rummagene.com/

Genes (10):
F9 COL2A1 F13B PROC COL3A1 F2 SERPINC1 FGB FGG FGA
